# H3K4me3_Pancreatic Islets (part 1 of 2)

Organism: Homo sapiens
Source: Harmonizome dataset Roadmap Epigenomics Histone Modification Site Profiles
Set type: histone modification site profile
Association: gene-histone modification site profile associations by modification of histone near gene in cell or tissue
Measurement: histone DNA-binding by ChIP-seq

Genes (4317):
PDCD11 RUVBL2 LINC01465 EXOSC9 LRRK2 CAPN1 NOL9 PCDHGB3 LDHD SLC35A4 PSMC3 AUNIP VSTM2A NDUFAB1 ALG2 PPP1R1A IK NAT9 DDIT4 MRPL2 CX3CL1 DHRS7B CENPS BSCL2 RECK
CFAP144 KDM5D VGLL4 LOC339529 SLC25A13 HPS3 SETD6 RPRD1B YEATS4 TCTN1 ZNF443 ETS2 ZNF566 AASS HMGXB4 CCDC87 COLGALT1 ZNF766 PRMT5 PEX26 ZC3H14 LOC284648 TMA7 COG7 ZNF700
PGRMC2 MOSPD3 LIN7A CYTH2 KIAA1143 EMC7 CDC27 RIT1 ZNF559-ZNF177 ZDHHC12 ALDH18A1 UMPS CAPN7 THEM4 ZNF597 NFATC2 MKRN1 SIN3A SSPN ZFP36L1 RPS4Y1 LRRC4 SERPINI1 C2orf69 ATG3
TIPIN LOC440028 SLC39A3 NPFFR2 TATDN1 FOXP2 PAF1 ARL6IP4 ACHE RCC1L MIR330 ESCO2 FAU CHGA PPP5C SPAG17 ENTREP3 CCDC34 BTAF1 GLRA2 TSTD2 ENDOG SEPTIN7P2 METTL25 GRIK2
PARP2 FREM2 KLF9 CFAP57 NUDT18 ETNPPL ARMC9 ZDHHC15 CLIP3 HDAC8 NFRKB ZNF433 CNIH1 ING1 QNG1 EPCAM HELLS NUF2 H2AC8 EFEMP2 CORO1B ZNF583 TJAP1 CDIN1 CCDC169
VAT1L PAH MTOR EEF1AKMT1 RAD50 EXPH5 TNPO3 DIRC3 FLJ44635 CASC15 ZNF568 ARHGAP11A LRRC23 CERT1 KDM3B CLBA1 PCOTH FAM216A XRCC5 LINC00261 HMBS RNPEP RNGTT KPNA3 JPX
NPHS1 DMAP1 ADAMTS6 SLC22A5 NDUFA8 CTBS COPS2 ZNF781 YAE1 ADGB EDEM2 DHX35 AP5M1 ARID4A DUSP18 TTC23L COQ3 LOC100499489 EMBP1 GAS2L3 TFIP11 ETFBKMT USP48 CSNK1E SUPV3L1
GPM6A TCP1 NR2C2AP PTER XYLT1 RFC3 KLHL24 ARSB PGM2L1 LAMTOR4 PQBP1 VIM PON1 TRNAU1AP CABCOCO1 H4C3 GTF2H2C GSTM1 KLHL25 TRIM25 MIR4519 CHST10 CCNB1 RCAN2 GTF2H3
KCNK3 SDR39U1 GEMIN2 DBF4 MTCH2 NIP7 SOD3 RFC2 FKBP1A CEP15 NDUFAF7 PKHD1L1 SLC35A5 FBXW9 THOP1 POFUT3 IFT20 NAT10 RFTN2 DNAI4 DDX49 CABYR NUDT5 CCDC159 ANKDD1A
POLR1A TIGD7 CDADC1 MIS18BP1 GYS1 TVP23C MPZL3 MINDY3 H4C6 FAM149B1 BBS4 MBNL1 VAC14 NOP14-AS1 RUNX2 ABCA6 KRABD1 AFG2A NMNAT1 LRIG2 MCM4 TMEM165 NUDT15 FRMD8 PGM1
RNF182 BET1 ZBTB47 PGBD4 NXT1 DNAJC27-AS1 IQCH PRKAR2A TSNAX TIMM44 ARID3C APOBEC3D ASCC1 PHYH CRISPLD2 PRPF18 DNAI2 SNORD59A MTMR9 RAB30 PALM2AKAP2 MC1R SNORD28 PPCDC STX8
SNRK RTTN ELMO1 MAK16 P3H4 ASCL1 POPDC3 EDN1 TSEN2 IGBP1 MDH1B CSF1 AK8 PSMB3 FLJ36777 HTR2A TMEM253 ERMN GINS3 OXSM GLB1L ZNF419 MTO1 OAS3 CTSS
NFXL1 WDR49 PCGF6 PABPC5 ADHFE1 RAB3B PICK1 NSMCE1 HINT3 HNRNPF AVPR1B WDR47 RITA1 UQCR11 PPHLN1 SASS6 DPF3 SPAG7 ODF2L RPS2P32 MRPS18A FRG1 THAP1 ZER1 NUDC
TAF1B ZNF428 DHX34 SH2D5 BTN2A2 UBQLN2 PARP4 ANGEL1 BABAM2 ABHD14B ZNF763 LOC100506474 TINF2 C5orf22 BBS7 NOP53 BHLHE22 PAK5 ZNF829 GRIA1 KLHL27 TXNRD1 C2CD4B MRTO4 HMGA2
HSD17B11 SPATA4 TICRR AFAP1 LY6S-AS1 FDX1 STK17B HELZ RNASEH2B MIR3684 SYT9 SLC4A8 TNFRSF12A HLA-H EEF1E1-BLOC1S5 PCDHAC1 MAPKAPK5-AS1 NDUFS7 RAB9A EIF2B2 DRG1 CTIF KDM4D GPX4 FHIP2A
BROX MLF2 HEATR6 ZNF785 ISY1 ARIH2 ZNF225 TMEM51-AS1 CMTM6 FIP1L1 GLMP OASL MIR1469 DNTTIP1 TRAPPC14 PHF20L1 NECTIN1 ATP5PO HNRNPU MITD1 NAA60 FEZ2 COX5A DPM3 RPS6KB2
OXTR HILPDA RPL4 SKA3 SMARCAL1 INTS13 NAPB H2BC15 OSTC RIGI TAF13 MTAP TP53BP1 CNPY4 ZNF784 LOC100287944 TBCE POLD2 NDFIP1 ALG10B CARS1 MTERF1 FKBP2 ZNF30 HMCN1
SENP2 ACCS CFAP119 RAB3D DDX23 ITGB6 PRG4 ARMCX2 PEX6 TBCB B4GALT4 SCAND3 COPRS SIRAL2 NDUFA12 TTK SGCD ST20 AGPAT5 CD302 SIKE1 CH25H TSACC POP4 MRPL58
EPHB1 DHDH EFHD1 CTSV ZNF385D CBLN2 TYSND1 PTCHD4 TIMM21 JADE3 THEMIS2 UTRN SERPINB6 RIPK3 THAP10 C4orf36 SMCO4 GALM SEMA3C DLGAP5 SLC38A7 BMS1P4 PECR GPATCH3 TARS2
LAMP5 ZSWIM3 ADIPOR1 PRKAA1 PEX7 TBC1D31 LOC728554 MCHR2 CPLX2 FASTKD2 ATP6V1F SP140L CFAP263 TXNRD3 MTNR1B PI4K2B LRRC47 ACBD5 SNORA84 ZBTB26 RAB4B-EGLN2 EEF1B2 CETN3 CARF NXPE3
TBCK CDHR3 DNAJC18 PGAP3 COX5B DOCK8-AS1 CLK2 SNRNP70 MIR611 TPI1P2 VPS26B PSMA3-AS1 EIF4G3 TPD52 ZHX2 LOC100379224 RPL35 ZNF41 C1orf220 OSGIN2 LRATD2 SACK1B PRSS22 TANGO2 CARD8-AS1
TENT2 MIR141 REEP2 RCN2 COL25A1 ADAMTS12 SYPL2 EIF3H TFB2M ENTPD6 RFC4 C4orf51 ZNF214 HIBADH ZNF382 PRORP TSN CFAP47 TMED4 CCDC28B SF1 AURKAIP1 C8orf82 ALAD ZBTB37
CCDC137 TCN2 COX11 GPKOW MSX2 PSMD2 ZFAND2B TXLNG MIR1915HG CBLL1 MTG2 ATP1B2 OLFML3 RRM1 RBKS CNST TRDMT1 HECTD3 LDLRAD3 TET1 POLR2F CTU1 ZC3H7B NUDCD1 GTF2F2
PFDN2 PPP3CB NEDD8-MDP1 INTS5 C1GALT1C1 DHX58 FTSJ1 SCCPDH NDC1 GIN1 ADGRL2 FEN1 PSMD10 CLPP DYNC2LI1 RUNDC1 UBAC2-AS1 ZSCAN23 ZNF22 ATAD2 RNF181 REXO4 ZNF234 NUDT21 ZNF275
TTPA MIR4707 SERF2 GARNL3 SNAPC2 COQ7 STBD1 SERTM2 SPATA2 SPATC1L MFAP3 FOXA2 ZPBP DPP3 DDB1 NEDD8 DNAAF10 TPCN2 AATF FERRY3 CCNYL1 TOB1 MEF2A SHPRH LIN9
ARFIP2 TECR SNF8 MFN1 APBB3 LIN7B KDM3A ZNF788P SLC25A20 CDC26 MRPS12 ZNF613 CCDC171 LOC644554 CDK20 APOO ZCWPW1 USP1 PIERCE1 LLPH STAG3L4 TMEM72 SLC37A3 ZNHIT6 CELSR3
A2M HSD17B13 TMT1A M6PR ROR1 CUTC ZNF331 CROCC RPAP3 ZNF620 UPP1 ARPIN FAM193B BRD7 MCTP2 MRPL11 VWA3B FBXW10B EEF1E1 ZFP69B PRR15 PLEKHH2 UBAC2 MYL12A FLJ30679
ZNF134 NICN1 CRMP1 FAM3A LRGUK NUFIP1 GRINA TOMM20L DDX19A EPHA1 C18orf32 SESN2 ZFP37 PLK1 LOC286189 POLD4 C11orf65 CEP70 THADA PTCD2 PAN2 KCNRG FMO5 CADPS2 POLR2D
CIRBP-AS1 TRIM2 SMAD7 MIR4633 COL24A1 ZNF32 KIAA0825 ZNF816 DEMA1 TMBIM1 MAP10 COX7A1 NARF ZNF75A IQCE PIGN LRAT RBM8A HS1BP3 SSTR1 LOC729609 CREG1 SLFN5 PNPT1 LETMD1
LOC148709 TEKT2 AFG1L FKBP11 PTGR2 KRABD3 CA12 SCO1 KIF14 RBM42 RBM27 FAM199X PMS1 RIMOC1 KAT5 MIR3650 PARK7 TAF12 KIF20A MSL3B SPATS2 TTF2 TMCC3 GUK1 TMUB2
MRPS30 SMIM26 TAF6 MTMR14 ZNF677 CDK2AP1 ZNF33A GPC6 CTTNBP2 RAP1GAP VTI1B ZNF280B TVP23C-CDRT4 LYPD6B ZNF880 ORC1 DNAH12 ENKUR DHPS RABEP2 ZNF563 TRMT61A TRIM21 MIR34C YWHAZ
WDR77 PLA2G7 CDC20B MRM2 CREB3L1 H2AC15 ZNF521 OTX1 TASOR GTF3C6 ADAMTS3 ZNF662 TAFA4 XPC PIN4 RDX SETDB1 CARINH ARHGAP17 CUEDC2 UBL7 DPH5 GTF2H2C_2 ERP29 RNF135
FUNDC2 BTBD8 TOR1B STAM PNPLA4 CFAP61 UBE2V1 VMA22 NDUFA6 ACSL4 GTF2H5 CMSS1 ZNF480 ADGRD1 ATP5MG TAS1R1 SCP2 DRG2 HAO1 DDC ZNF554 CDK7 ZNF396 MYBBP1A GPBP1L1
PRKCG LOC441242 SNORD12B APTX ALOX15P1 TBC1D2 CFAP92 HEXD MRPS15 HDHD2 CFAP161 PLK4 GSTT1 HINT2 PCDHB4 NOP16 ZNF252P LINC02716 LIPT1 HDGF NHP2 DDX59 LRIG3 BTN3A2 NOL11
TMEM198B APEX2 NDUFS8 ILK ANAPC13 ZNF726 DCN MIR628 FOXJ3 ATG4A ZNF875 ZBTB18 UBA3 MIEF1 RNF145 ZWINT ZNF98 COA6 ABAT IL20RA MAPKAP1 PGBD1 FAM114A2 NLRX1 ZNRF2P2
MIR191 MYL6B DNAJC19 ZNF532 PIK3AP1 ZNRF2P1 MAPK7 RRP8 LOC441666 ARL8A ZFP3 INO80E WFS1 UBIAD1 COPG1 SMNDC1 FANCC NOPCHAP1 CDC37L1 CYREN CRLS1 LIX1L PTGS2 PCCA NBR1
AS3MT DTX3L SLC25A11 BYSL ZHX1 RPL9 NUDT2 IFT70B NCR3LG1 CCDC38 NUFIP2 ZNF765 LOC100630923 ANAPC7 TAF2 APOBEC3G CYB561A3 SPATS2L TASL RCCD1 KCNN3 MAML1 LOC81691 PMVK BAX
BCAS2 ERMARD CLUHP3 DTWD1 TMEM255B BDKRB2 TRMT44 FRAT1 EIF4EBP2 TP53I3 KIF24 LOC100506178 RFLNA THG1L SMIM29 TUBD1 GALK2 ABI1 ANKRD49 GPATCH11 RRP15 ABHD12 TNFSF13B ZNF879 INIP
RPL36A EFEMP1 RNLS GMPPA HERC5 ACO2 H3C7 ZNF667 INTS7 RNF121 BRIX1 VDR CASP8 HCAR1 N4BP1 EIF4B RBM43 FMC1 EFNA4 GART DBF4B SLC39A10 LOC100132356 COPE MAGOH
FAM153CP STYK1 TUBE1 CENPP PGK1 MYC PJA1 ZNF8 RANBP2 RNF149 PIGK ZSCAN12P1 HPDL GRHL2 SCGB2A1 SFXN4 ELAVL2 KRCC1 GPRC5A KCTD18 C9orf43 CLINT1 FAM229B AKAIN1 ZFYVE19
DYNLT3 ZNF562 LRRC39 GEMIN6 PAAF1 FAM131C GPR155 MYORG EPHX4 FGF14 DZIP1 STX19 C1R LTO1 ARF5 UFL1 BRD8 MIR376A1 RPL26L1 ATP23 PRMT9 DSC2 DCHS2 DYNC2I1 PRR19
CATSPERE CEP192 ZNHIT3 CFAP70 CCDC191 ZNF133 PFKFB3 TTLL4 ERCC2 SLC39A14 ZMAT5 ZNF815P ITPKB LOC728819 PMF1 MTARC1 C19orf12 STYXL1 OMA1 SKP2 NDUFAF2 ZNF471 LINC00475 LRRC2 MYO18A
AKT1S1 COPZ1 NUSAP1 NFS1 ZNF710 MSMO1 IQGAP1 TYMSOS SLX4IP TUSC3 KCNH8 ZNF17 SULT1C4 SLC39A8 NDUFA3 ZNF878 HIF3A CCDC9 GIMAP2 TTC12 MIR4741 FLT3LG MOB3C CCDC112 BPGM
RTP4 DCPS DISC1 RBM10 CCNJ KMT2E KIRREL3 MIR148A CD8A ERAL1 CCDC14 TUSC2 SLFN12 CCT5 SNORA37 FLJ42351 TTPAL BICRA SNTB2 ATP6V1C2 MDGA1 PAK4 NDOR1 PMEL ZNF544
SPAG5-AS1 SAXO6 FMO4 CPSF2 ZNF319 SF3A3 TCEAL3 C1orf53 CIB2 EIF2S3 NAGPA LOC100506469 SLC9A7P1 AMER2 STOML2 FSD1L ZNF358 RGS6 TOMM6 MGRN1 WIPF2 SLC30A9 ANO4 SNORD104 TMX2
MIR759 ADCYAP1 SCAI EME1 HIGD2B METTL21A ARB2A MATR3 CENPS-CORT ALKBH1 CENATAC KLHL35 MAN2A1 GNAI1 PARD6G KCTD13 SCNM1 MAPRE1 CFAP44 UBE2Z PLA2G4C PLPP3 PRELID2 RSPH4A ZNF34
BRF2 POLI C6orf118 TLR5 ELP3 GTF2F1 DLAT LOC200726 CBX1 KCNK10 TASP1 URGCP-MRPS24 LINC00526 SBDS TLR1 ZNF23 CIP2A SLC25A17 HACD3 SCPEP1 TRPC7 PACSIN2 ATG101 SLC31A2 ZNF74
CCDC83 ANKRD31 HPS1 PYGO1 CEP78 TBCA CPA5 DNAH3 IFT81 HUS1 LOC100131347 CDK2 XPNPEP1 VPS45 MAML3 IFI27L2 TP53RK TCEA1 VMP1 MIR760 CD55 NANS AMD1 SYNJ2 CCDC134
ATXN1L TCEAL8 CWF19L1 CLCN4 SIL1 ZNF600 C6orf52 CFAP300 ALAS1 PRPF31 NRM STAT6 COQ6 GKAP1 NUDCD2 SPATA18 TATDN3 HMGCL MALSU1 MIR4279 VAMP8 TBX3 ZNF324B PHF5A SRPRA
OPHN1 TBL2 TMEM123 TMTC1 CFAP53 CYB5D1 CMTM7 AIP TMEM203 TMEM183A KXD1 STOX1 FANCG B3GAT3 PBK RANBP3L G0S2 TMEM150C ZNF436-AS1 ZNF346 FFAR1 BST1 ASCC2 TMEM258 RPA2
ZNF548 MIR639 TMPRSS12 PTGES2 NIPAL2 ROPN1L TMEM185A LRIF1 ZNF100 NEU3 HNRNPA1L2 THSD1P1 RDH13 PAG1 BCL10 CASP4 CR1L XRRA1 CHRM2 SLC4A2 SPINK2 NIPA1 ZNF295-AS1 FAM120AOS MIR2276
LRR1 ATF7IP2 MOB1A LOC100129361 ADAMTS10 MED7 ETFRF1 ZNF28 NUDT7 VWA2 MIA2 TEX264 LOC100507250 ATP5MC3 ZNF789 PARS2 TRIM23 CNGA3 TCAIM SNORA16A IFT22 HCCS CEP20 MATCAP2 KIZ
AP3B2 KNSTRN TTLL6 OSGEPL1 CDK11A PPP4C DSCR9 ECE2 PPIL2 ATRX RARA CCN3 PPP1R14B ATG9A IMPACT PTPN23 USP5 HELZ2 EIF3K TBC1D20 MTREX RABIF DRAM2 GPD2 TSHR
TMEM18 NQO1 PRKAB1 CCDC163 MTTP DENR CCDC97 ZEB2-AS1 CDC7 ZNF385B CALM2 TRIM56 NDUFA9 EAF1 NOTCH2NLA ITGB3BP ID4 ZNF282 TMEM91 MYO7A RPS19 YY1AP1 TUBG2 MCU IPPK
RALGAPA2 PHOSPHO1 CFAP43 FGFBP3 PABIR2 PRPSAP2 DYNLT2 ZNF581 BORCS7-ASMT LOC401052 EFCAB7 KCNH7 TYW5 PRORSD1P ZSCAN31 CD2BP2 SACS ZNF721 TUT1 ZNF197 GBP1P1 SNHG15 SPRED2 LIPG ZNF621
PICALM DPY19L2P4 MAN2B2 RALYL CHUK KCTD14 DHFR2 PUS3 TTLL1 PEX39 RPF2 TCEA3 ZNF75D ZNF510 NR1H2 PLAAT4 NOL12 MIR3199-2 ALG8 MIS18A POLQ HMCES KLHL18 ZNF143 ESR2
BDNF-AS DYNLRB2 MAP2K4 ZNF287 PTN STK32A BCKDHA GRID2 MIR3117 CDK18 DDX17 GRHPR CARNMT1 GPR149 MICOS10-NBL1 MARCHF10 SLC1A4 CMC1 SNORD101 LHX4 SLC25A21 SPATS1 NUP160 KCTD10 POLK
SOX5 RAF1 RPS28 MED11 NMB SERPINH1 COPS7A SLC35D4 MANBA ERCC6 POM121 SLC19A3 FAM151B STK33 HINFP CCDC170 ZNF341 CMTM3 CCDC24 ORMDL1 SRPK1 MRPS11 WDR55 TRAPPC6A IFTAP
JOSD2 ALG3 ZNF473CR C6orf132 ZNF559 CDON GUSBP5 GSS DHODH EMB NDUFS5 ADCY3 MTFR1L MIR548M ZBTB17 LYSMD4 DSN1 INAFM1 CFDP1 BRCA1 LANCL1 ZNF530 PTRH1 RERG CCDC121
DDX28 S100A10 SHC4 ZNF777 NUP107 PDZD11 UXT INTS14 SMYD5 DELE1 MEPCE METTL3 CRY1 SLC35D2 IL12RB2 ERBB3 CCDC142 HIF1A DERA MIR4500HG SLC71A2 BIRC2 ABT1 COMMD1 ACAD10
HEATR1 LZIC DHRS11 MARCHF1 SPTY2D1 USP33 FAM181B SPOP PRPF3 NIBAN1 PHOSPHO2 ATG14 PCDHB11 NCOA6 FTSJ3 NQO2 MIR762 TMEM126A FAM162A POFUT4 PDE1B NR2F1 SKIC3 DHX38 GPR176
JUP EXOC5 GPR162 MIR200C MIR4530 SUPT20H HSPB1 UNC13B CDAN1 CYP2J2 NUDT22 MIR3655 RNF216 RNF25 ZNF418 ELOF1 LUC7L DPH1 METTL27 DARS2 C19orf44 SEPSECS RPS6KC1 DVL2 RNF123
TRMT10C PANK2 H2BC21 MIF PSMD4 OPA3 ZNF37A POLA2 UQCR10 HIGD2A SMIM20 AFTPH WHAMM ZSCAN21 DHX15 CEP164 DBT LOC644656 SCAMP2 NHEJ1 PIGB SLIRP-OT1 ARFIP1 MIR4637 ZNF442
CDKL2 SHKBP1 NDUFB5 RPS26 TBC1D8B AQP11 IVD RAD18 RAD51D RPL21 ELMOD2 RAB14 ARHGAP24 FSAF1 TYK2 GLMN KCTD21 LRRC70 ZNF808 POMP H4C14 PRPF8 CYP2U1 SLC35F2 SPTSSB
AKR1B1 GFRA2 ZNF85 HTRA2 PDS5A SWAP70 EMC1 ZNF229 NAP1L6P LINC00467 UGT8 CCRL2 HAND2 CENPL RIOK1 ABCD2 ZNF222 ING4 DNAAF6 BRK1 CCDC68 ZNF239 OXLD1 C7 TPK1
COMMD6 POLR2J4 MIR30A OR2L13 KMO ZNF135 TUSC1 PSEN2 ARMCX1 ECH1 SEZ6L MRPL30 LAMB2 PRDX3 MECOM ZNF528 DCTPP1 CZIB NAXE SKIC8 KLC4 CCDC15 NLE1 TFB1M TNFAIP8
RFWD3 SLC48A1 ZNF724 DBI PLCXD2 SULF2 AMOTL2 SLEAR MAD1L1 ALG6 GTF3C3 GPN3 IL1RAP SNORA14B GTPBP10 SGF29 TARBP2 PPM1E FBXW8 PCDHA3 TMEM232 UBXN8 CHMP4C MYOCD AKIRIN2
FBXO21 EGOT LIPC DNAJA3 AMIGO1 VEGFA BAZ1A SVEP1 DDX31 DZIP3 TRUB2 FAM47E-STBD1 MEG3 STK36 ZNF816-ZNF321P H2BP1 GAS5 HNRNPL CENPV MTX3 GGCT SYTL1 PCDHB1 MFSD11 RPS6KL1
COX18 ESPL1 TMEM248 MED30 GNG10 PRDX5 PRKCSH MTHFD1 BAG2 ZNF252P-AS1 PSEN1 HDAC1 PVR BANF2 TMEM183BP CIMIP6 EPHA3 ZNF132 TMX2-CTNND1 PRR13 TRMT2B EMC4 SHFL POLL MIR4322
ZNF446 MINDY4 NEDD1 BARX2 FLYWCH2 GHR LOC642236 SPACA9 ZNF529 MBD2 METTL22 LZTFL1 ZNF687 GTF2H2 ZNF611 MAGEH1 DNAJC17 HEATR5B SH3D19 GNG4 WDR54 MIR100HG MAPK3 DCUN1D5 COLGALT2
SNORA13 WDR75 SCRT2 GCNT3 RCN1 ITGA6 ZSCAN12 DIS3 PODNL1 LRRIQ1 FGL2 ADAMTS5 SUGT1P1 SMARCB1 MIR3656 DCDC1 NAA80 MCC CRIPT TMEM128 MYADM IDH3B SLC35B4 WDR89 RAB23
ZNF619 ZNF221 MOV10 SPAG8 EXOSC10 WDR35 NDEL1 DPCD DYNC2I2 SRSF4 GDAP2 FER MIPEP TXNDC17 LLGL1 LRRC40 NUP88 TRPT1 LITAF ZNF546 TMEM74 SLC25A19 MSH2 VAPB DTNBP1
FPGT-TNNI3K ERCC3 SYT1 PVALEF DTX3 FAM234B FKBP1A-SDCBP2 NOP10 SLC1A3 BCS1L DET1 SNORD58B LIN52 MBOAT4 LIMA1 IRS1 DERL2 PRIM2 TM2D1 PRPSAP1 ZNF226 RP9P DAGLB FBXO22 ZBTB8B
TMEM272 KIFBP SMIM8 GPSM2 PIGQ ERGIC2 LGI3 ADAT2 MTF1 TRIM61 VPS35L MOCOS AACS TSPAN31 ATP6V0D1 ST6GALNAC5 LOC100289561 RAD1 NNT PRH1-PRR4 SSBP1 GNAO1-AS1 HMOX1 MAIP1 GMPR2
RFFL ASPM SH3GL3 LINC00574 AMOT CGN PFN1 RECQL PCDHGC4 NAA50 CDC42SE1 NDRG3 ZNF24 TRMT6 ETS1 AARD UFD1 TCEAL1 ZNF573 CCDC110 LOC100192426 TRIM32 CPED1 MUC20 KCNE4
GCC2 SAMD12 CEBPG MT1E MRRF SFPQ EEF1G NECAP2 BTD JAK2 ASIC2 SNORD54 GDAP1L1 GATB RAPGEF2 PLSCR4 CWC15 LOC100130987 KLHL28 RPS12 TMEM126B PTP4A2 CTR9 CHRM5 TPH2
CALR3 BANF1 NPLOC4 CHD9 MAGEE2 GLRX MEGF11 PRKAG2 NUP205 CALY ZNF274 WWOX GPR6 APOC1 UBE2W LINC01550 PHB1 FNDC4 DNAI3 SNRPE CYP27A1 KIF23 CALB2 CHCHD10 MIR17
TDRD3 MOCS2 AK9 SLC25A30 MAGEE1 RFT1 SLC25A16 ZNF224 SNORA80B EXOSC3 C1orf210 PNRC1 MARCHF8 AFG3L1P MKNK1 FKBP10 ANKRD55 STIL SNORA17A PLA2R1 KBTBD3 HYAL3 RSPH3 CIAO2B SPRING1
SLC38A6 SUB1 FCSK NUP214 UBA7 MLST8 LOC257396 LINC00612 SLC8B1 VPS11 GABPA MTBP ZFP36 GALNT11 RBM34 CLP1 NPM3 TMEM184C UBAP1 LOC100270746 USP4 ZXDB TNK1 PDIA5 LOC652276
SCG3 MDH2 TSNAX-DISC1 RHEBL1 IWS1 TMEM234 LOC283194 CLPX VSNL1 NME1-NME2 ANAPC1 CCDC81 OCEL1 RBM19 H2AC11 RPL28 HYKK DPH2 RSAD1 PGPEP1 FIZ1 SART1 MRPL4 DMD ISG20L2
VSIG10 PLIN2 NTNG1 IMPDH1 LHFPL5 TARDBP ZNF484 HSPA14 TDRD7 SLC9B2 CDH6 CLUL1 RABL3 COX7A2 BCAR3 LOC728084 B3GALNT1 SDHD MRPL37 RPP25L EXOSC8 TARS1 RABAC1 ZNF69 KIAA0753
SCFD1 PSMD13 RECQL5 PARP14 RCAN3 PEX3 RIOX2 SNX14 RPUSD4 SNORD55 ISOC2 MCM7 COQ10B CNTLN ZSCAN22 SHBG MYOF EIF3I TTLL5 STAU1 HAUS4 SLC25A36 LDAH PHKA1 ST20-AS1
SLC25A43 LHFPL4 ZC2HC1A BSDC1 NSUN3 ZNF431 METTL26 YME1L1 LAPTM4B NR2C1 PDE8A HMGB2 GSTM4 STPG2 CDIPT ELMOD3 NUP58 CDH9 MID2 GMIP WDR24 OLFM3 GGA3 PLOD1 PSMA5
C12orf60 TAF6L MICOS10 OGFR SPCS2 MIR658 NDUFAF4 SLC9A9 RPRM ZNF682 TMEM45A SCAND1 QARS DGKD INCENP EPOR SYF2 RPUSD3 TSGA10 AOPEP ACOX1 H2BC26 ZNF440 EHHADH LINC02908
MACROH2A2 DPH6 ZNF345 L3MBTL3 CAB39L MIPOL1 VPS4B UTP25 MIR636 CPOX AIFM1 NCAPD2 CLPB OGFOD1 SDHAF1 TEKT1 TSR2 PSRC1 CLN5 HSD17B10 SMC3 FEM1C ARID5B MLF1 UQCC1
KLHL8 SLC38A12 RARS2 EXOSC4 BUB1B MFHAS1 DNAH14 DDX50 TOP3A UTS2B PSKH1 TIPARP C11orf52 TRIAP1 WBP2 CIBAR1 NELFCD ESF1 CYB5B ANAPC15 SPATA7 LRRC36 MBD5 ZPR1 BPNT1
NFE2L2 PMS2P3 SENP1 NRSN1 TUBA1B LGMN C11orf24 MIR4754 PTPRR SNHG4 KBTBD4 NBEAL2 PRPF40A LIN7C AOX1 FAM185A TMCO4 RGS2 ZCCHC10 N4BP2L1 SNX10 RSAD2 ZNF354C SULF1 ZNF233
